GO term: nematode larval development
Species: Caenorhabditis elegans
Database: Gene Ontology annotations
Description: The process whose specific outcome is the progression of the nematode larva over time, from its formation to the mature structure. Nematode larval development begins with the newly hatched first-stage larva (L1) and ends with the end of the last larval stage (for example the fourth larval stage (L4) in C. elegans). Each stage of nematode larval development is characterized by proliferation of specific cell lineages and an increase in body size without alteration of the basic body plan. Nematode larval stages are separated by molts in which each stage-specific exoskeleton, or cuticle, is shed and replaced anew.
Identifier: GO:0002119
Parent terms: is a larval development
Child terms with annotated genes: dauer larval development (98); vulval development (82)
Aspect: biological process
Evidence codes: IEA electronic annotation; IGI genetic interaction; IMP mutant phenotype; NAS non-traceable author statement

Genes annotated directly (196):
- noca-1: involved in, IGI with ptrn-1 PMID:26371552
- egl-18: involved in, IMP PMID:12399309
- smu-2: involved in, IGI with mec-8 PMID:8001796
- sig-7 (Peptidyl-prolyl cis-trans isomerase sig-7): involved in, IMP PMID:27541139
- smo-1: involved in, IMP PMID:15107848
- mls-2 (Homeobox protein mls-2): involved in, IMP PMID:16107479
- uaf-1: involved in, IMP PMID:18729217
- hsp-60: involved in, IMP PMID:15280428
- hlh-2: involved in, IMP PMID:14627726
- pod-2 (acetyl-CoA carboxylase;biotin carboxylase): involved in, IMP PMID:14527340
- nmy-2 (Myosin-11): involved in, IGI with nmy-1 PMID:14522875
- npp-5: involved in, IMP PMID:22238360
- vhp-1 (Tyrosine-protein phosphatase vhp-1;protein-tyrosine-phosphatase): involved in, IMP PMID:15116070
- dss-1: involved in, IMP PMID:18471277
- hlh-14: involved in, IMP PMID:14627726
- ubc-9: involved in, IMP PMID:15107848
- sdn-1: involved in, IGI with efn-4 PMID:16677626; IGI with kal-1 PMID:16677626
- csk-1: involved in, IMP PMID:19210548
- sand-1: involved in, IMP PMID:17203072
- mrck-1: involved in, IMP PMID:19675126
- hpl-2: involved in, IGI with hpl-1 PMID:16905130
- sop-2: involved in, IGI with sor-3 PMID:17215367
- hsd-1: involved in, IGI with daf-28 PMID:18495818; IGI with ncr-1 PMID:18495818; IGI with daf-36 PMID:18495818
- nmy-1: involved in, IGI with nmy-2 PMID:14522875; IMP PMID:14522875
- vha-20: involved in, IMP PMID:15579686
- mlt-7: involved in, IGI with bli-3 PMID:19406744; IMP PMID:19406744
- prx-12: involved in, IMP PMID:12181365; IMP PMID:12665560
- plx-2: involved in, IGI with efn-4 PMID:17507686
- spc-1 (Spectrin alpha chain): involved in, IMP PMID:10811831
- rme-8: involved in, IMP PMID:11451999
- mboa-7: involved in, IMP PMID:18094042
- wts-1: involved in, IMP PMID:19605499; IMP PMID:19737560
- cdk-4: involved in, IMP PMID:11684669
- lin-28: involved in, NAS PMID:30956008
- mlc-2: involved in, IGI with mlc-1 PMID:9799259; IMP PMID:9799259; IEA
- lsy-2: involved in, IMP PMID:26050091
- wee-1.3: involved in, IMP PMID:12397109
- flh-2: involved in, IGI with flh-1 PMID:18794349; IEA
- sma-4: involved in, IMP PMID:12397107
- dre-1: involved in, IMP PMID:17336909
- prx-19: involved in, IMP PMID:12181365; IMP PMID:12665560
- myrf-1: involved in, IMP PMID:21989027
- apl-1: involved in, IMP PMID:17267616
- unc-104: involved in, IMP PMID:1710172
- cdk-9: involved in, IMP PMID:23903194
- unc-94: involved in, IMP PMID:18984629
- ksr-1: involved in, IGI with ksr-2 PMID:11882296; IMP PMID:8521514; IEA
- iff-2: involved in, IMP PMID:15003625
- ccnk-1: involved in, IMP PMID:23903194
- ccdc-55: involved in, IMP PMID:22285439
- skp-1: involved in, IMP PMID:12084813
- let-711 (CCR4-NOT transcription complex subunit let-711): involved in, IMP PMID:16971515
- bcat-1: involved in, IMP PMID:11231151
- mdt-15: involved in, IMP PMID:16651656
- uba-1: involved in, IMP PMID:18636104
- rpn-1: involved in, IMP PMID:17050737
- sor-3: involved in, IGI with sop-2 PMID:17215367
- nst-1: involved in, IMP PMID:18725931
- lin-45: involved in, IGI with let-60 PMID:11861555; IMP PMID:11861555
- mboa-6: involved in, IMP PMID:18782225
- let-4: involved in, IMP PMID:574105
- acy-1: involved in, IMP PMID:15489511
- cgt-3: involved in, IGI with cgt-1 PMID:26115433; IEA
- piki-1: involved in, IGI with mtm-6, vps-34 PMID:12788949
- hpl-1: involved in, IGI with hpl-2 PMID:16905130
- ksr-2: involved in, IGI with ksr-1 PMID:11882296; IEA
- alg-1: involved in, IGI with alg-2 PMID:11461699
- rsks-1: involved in, IGI with pha-4 PMID:18804378
- mig-6: involved in, IMP PMID:11076767
- let-363: involved in, IMP PMID:12150926; IMP PMID:12225660
- qua-1: involved in, IMP PMID:16502424
- pes-1: involved in, IGI with fkh-2 PMID:11044397
- eor-1: involved in, IMP PMID:15355793
- daf-4: involved in, IMP PMID:15254038
- unc-17: involved in, IMP PMID:8342028
- mtm-6: involved in, IGI with vps-34 PMID:12788949
- fkh-2: involved in, IGI with pes-1 PMID:11044397
- mca-3 (Calcium-transporting ATPase): involved in, IMP PMID:17343680
- ztf-11: involved in, IMP PMID:21868609
- ddx-23 (putative ATP-dependent RNA helicase DDX23): involved in, IMP PMID:18729217
- unc-101: involved in, IGI with dab-1 PMID:17636000
- ina-1 (Integrin alpha ina-1): involved in, IMP PMID:9247263
- dnj-10: involved in, IMP PMID:15716356
- pha-2: involved in, IGI with rnt-1 PMID:16884547; IGI with sma-2 PMID:16884547; IGI with sma-3 PMID:16884547
- let-502: involved in, IMP PMID:21868609
- elac-2: involved in, IMP PMID:14729485
- sca-1: involved in, IMP PMID:16213217
- cgt-1: involved in, IGI with cgt-3 PMID:26115433; IEA
- hsp-90: involved in, IMP PMID:10790386
- mcd-1 (Modifier of cell death): involved in, IGI with dpl-1 PMID:17237514; IGI with lin-9 PMID:17237514; IGI with lin-13 PMID:17237514; IGI with lin-35 PMID:17237514; 3 more
- alg-2: involved in, IGI with alg-1 PMID:11461699
- ruvb-1: involved in, IMP PMID:18804378
- gld-3: involved in, IMP PMID:12431376
- riok-2: involved in, IMP PMID:25688864
- klc-2: involved in, IMP PMID:15563606
- ptrn-1: involved in, IGI with noca-1 PMID:26371552
- hut-1: involved in, IMP PMID:19270184
- eat-16: involved in, IGI with dgk-1 PMID:10421631
- let-526: involved in, IMP PMID:22119053
- riok-1: involved in, IMP PMID:25688864
- H06A10.1: involved in, IMP PMID:10207147
- pab-1: involved in, IMP PMID:24367695
- lpin-1: involved in, IMP PMID:19494126
- snb-1: involved in, IMP PMID:9412487
- eya-1: involved in, IGI with vab-3 PMID:16154558; IMP PMID:16154558
- ire-1 (Serine/threonine-protein kinase;non-specific serine/threonine protein kinase): involved in, IGI with pek-1 PMID:11779465
- pak-1: involved in, IGI with pak-2 PMID:17050621; IMP PMID:19675126
- pmt-1: involved in, IMP PMID:17313371
- cdk-2: involved in, IMP PMID:10207147
- lin-25: involved in, IMP PMID:7867931
- lag-1: involved in, IMP PMID:1769331
- bli-3: involved in, IGI with mlt-7 PMID:19406744
- feh-1: involved in, IMP PMID:11896189
- apr-1: involved in, IMP PMID:10766743
- tbx-2: involved in, IMP PMID:16701625
- pxl-1: involved in, IMP PMID:21633109
- swsn-1: involved in, IGI with lin-35 PMID:15280233; IMP PMID:15280233
- prx-13: involved in, IMP PMID:12181365; IMP PMID:12665560
- egl-38: involved in, IMP PMID:9374390
- tnt-4: involved in, IMP PMID:21868609
- tiar-2: involved in, IGI with tiar-1 PMID:25061667
- ptp-2: involved in, IGI with let-60 PMID:9472025
- prx-6 (Peroxisomal ATPase PEX1): involved in, IMP PMID:12665560
- gale-1: involved in, IMP PMID:25298520
- uba-2: involved in, IGI with aos-1 PMID:15107848
- eat-3: involved in, IGI with pha-2 PMID:18454199; IGI with rnt-1 PMID:18454199
- sft-4: involved in, IMP PMID:15533247
- mlc-1: involved in, IGI with mlc-2 PMID:9799259; IEA
- glp-1: involved in, IGI with lin-12 PMID:1769331
- nhx-2: involved in, IMP PMID:12939266
- unc-32: involved in, IMP PMID:11110798
- emb-9: involved in, IMP PMID:9166417
- erm-1: involved in, IMP PMID:15177034
- let-60: involved in, IGI with lin-45 PMID:11861555; IMP PMID:11861555; IMP PMID:21868609
- egl-27: involved in, IMP PMID:9927605
- aps-2 (AP complex subunit sigma): involved in, IMP PMID:10901169
- let-381: involved in, IMP PMID:21868609
- cul-1: involved in, IMP PMID:8681378
- rbd-1: involved in, IMP PMID:14872060
- smu-1: involved in, IGI with mec-8 PMID:8001796
- dcap-2: involved in, IMP PMID:25061667
- dbl-1: involved in, IMP PMID:12397107
- nuo-1: involved in, IMP PMID:11410594
- prx-5: involved in, IMP PMID:11025529; IMP PMID:12665560
- gpn-1: involved in, IGI with efn-4, kal-1 PMID:16677626
- sma-3 (Dwarfin sma-3): involved in, IMP PMID:12397107
- sptf-3 (Specificity protein transcription factor 3): involved in, IMP (happens during nematode larval development) PMID:23851392
- elt-2: involved in, IMP PMID:21868609; IMP PMID:9659934
- sma-1: involved in, IGI with unc-70 PMID:10811831; IMP PMID:21868609
- cgt-2: involved in, IEA
- unc-70: involved in, IMP PMID:10811831
- let-23 (Receptor tyrosine-protein kinase let-23;receptor protein-tyrosine kinase): involved in, IMP PMID:631558
- mlc-4: involved in, IMP PMID:10427096; IEA
- cyd-1: involved in, IMP PMID:11684669
- umps-1: involved in, IMP PMID:24262006
- lin-3: involved in, IMP PMID:3996896
- vha-5 (V-type proton ATPase 116 kDa subunit a 2): involved in, IMP PMID:11441002
- ima-3: involved in, IMP PMID:11311162
- lin-12: involved in, IGI with glp-1 PMID:1769331
- sur-6 (Serine/threonine-protein phosphatase 2A regulatory subunit sur-6): involved in, IGI with lin-45 PMID:10521400
- flh-1: involved in, IGI with flh-2 PMID:18794349; IEA
- sgk-1: involved in, IGI with cgt-1, cgt-3 PMID:26115433; IMP PMID:26115433
- lrp-1: involved in, IMP PMID:9876188
- daf-31: involved in, IMP PMID:25330189
- cdk-12: involved in, IMP PMID:10207147; IMP PMID:23903194
- act-5: involved in, IMP PMID:15177034
- ced-10: involved in, IGI with mig-15 PMID:16204220
- ref-2 (Zinc finger transcription factor ref-2): acts upstream of or within positive effect, IMP PMID:19386265
- let-756: involved in, IMP PMID:10597282
- lag-2: involved in, IMP PMID:1769331
- dcap-1: involved in, IMP PMID:25061667
- catp-1: involved in, IMP PMID:17251264
- rsp-2: involved in, IGI with rsp-6 PMID:10906451
- lin-59: involved in, IMP PMID:10511553
- hsf-1: involved in, IMP PMID:27688402
- lep-2: involved in, NAS PMID:30956008
- exo-3: involved in, IMP PMID:12445391
- mep-1: involved in, IMP PMID:12088146
- egl-15 (Myoblast growth factor receptor egl-15;receptor protein-tyrosine kinase): involved in, IMP PMID:11689700
- vps-34: involved in, IMP PMID:11927551
- atp-2: involved in, IMP PMID:11410594
- pept-1: involved in, IMP PMID:12939266; IGI with let-363 PMID:15155758
- pak-2: involved in, IGI with pak-1 PMID:17050621
- tiar-1: involved in, IGI with tiar-2 PMID:25061667; IMP PMID:25061667
- acy-2: involved in, IMP PMID:9724641
- mig-15: involved in, IGI with ced-10 PMID:16204220; IMP PMID:16204220
- ace-3: involved in, IGI with ace-1, ace-2 PMID:3272166
- pyr-1: involved in, IMP PMID:21868609
- lim-7: involved in, IMP PMID:19116151
- egl-26: involved in, IMP PMID:12445391
- unc-52: involved in, IMP PMID:21868609
- pek-1: involved in, IGI with ire-1 PMID:11779465; IGI with xbp-1 PMID:11779465
- hbl-1: involved in, IMP PMID:9917360
- dcr-1: involved in, IMP PMID:11461699
- daf-16: involved in, IMP PMID:11747821
- lin-35: involved in, IMP (occurs in intestinal cell; happens during nematode larval development) PMID:11684669; IGI with pha-1 PMID:15196946; IGI with swsn-1 PMID:15280233; IMP PMID:15280233

Complexes and other annotated entities (1):
- lep-2-lep-5-lin-28 ubiquitin ligase complex: involved in, NAS PMID:30956008

Further genes annotated to more specific terms (144):
- aap-1 (SH2 domain-containing protein)
- age-1 (Phosphatidylinositol 3-kinase age-1)
- atg-18 (Autophagy-related protein 18)
- atg-7 (Ubiquitin-like modifier-activating enzyme ATG7)
- bar-1 (Beta-catenin/armadillo-related protein 1)
- bec-1 (Beclin homolog)
- bed-3 (Zinc finger BED domain-containing protein 3)
- bli-5 (Kunitz-type protein bli-5)
- bpnt-1 (3'(2'),5'-bisphosphate nucleotidase 1)
- che-11 (WD_REPEATS_REGION domain-containing protein)
- che-3 (Cytoplasmic dynein 2 heavy chain 1)
- chw-1 (CHp/Wrch Rho-like protein homolog)
- cogc-1 (Conserved oligomeric Golgi complex subunit 1)
- cpz-1 (Cathepsin Z-1)
- crh-1 (CREB homolog crh-1)
- cutc-1 (Copper homeostasis protein cutC homolog)
- cwn-2 (Protein Wnt-2)
- daf-1 (Cell surface receptor daf-1)
- daf-11 (Receptor-type guanylate cyclase daf-11;guanylate cyclase)
- daf-12 (Nuclear hormone receptor HR3;Nuclear hormone receptor family member daf-12)
- daf-14 (Smad-related protein daf-14)
- daf-18 (Phosphatidylinositol 3,4,5-trisphosphate 3-phosphatase and dual-specificity protein phosphatase daf-18)
- daf-2 (Insulin-like receptor subunit beta;Protein kinase domain-containing protein;receptor protein-tyrosine kinase)
- daf-22 (Non-specific lipid-transfer protein-like 2)
- daf-25 (Dauer abnormal formation protein 25)
- daf-28 (uncharacterized protein)
- daf-3 (Smad protein daf-3)
- daf-5 (Ski protein homolog)
- daf-7 (Dauer larva development regulatory growth factor daf-7)
- daf-8 (Smad protein daf-8)
- daf-9 (3-ketosteroid oxygenase;Cytochrome P450)
- dao-5 (Nucleolar protein dao-5)
- dep-1 (Receptor-type tyrosine-protein phosphatase dep-1)
- dhs-28 (Ketoreductase domain-containing protein)
- dyf-11 (TRAF3-interacting protein 1)
- eak-4 (Protein eak-4)
- eak-6 (Tyrosine-protein phosphatase non-receptor type eak-6)
- eff-1 (Protein kinase domain-containing protein)
- egl-13 (HMG box domain-containing protein;Transcription factor egl-13)
- elpc-1 (Elongator complex protein 1)
- elpc-3 (Elongator complex protein 3)
- fbxl-1 (F-box/LRR-repeat protein fbxl-1)
- fos-1 (Transcription factor fos-1)
- fsn-1 (F-box/SPRY domain-containing protein 1)
- ftt-2 (14-3-3 domain-containing protein;14-3-3-like protein 2)
- gpa-3 (Guanine nucleotide-binding protein alpha-3 subunit)
- hcf-1 (Host cell factor homolog hcf-1)
- hen-1 (HEsitatioN behavior)
- hid-1 (Protein HID1)
- hlh-13 (Helix-loop-helix protein 13)
- hlh-25 (Helix-loop-helix protein 25)
- hlh-8 (Twist-related protein)
- hmg-1.2 (High mobility group protein 1.2)
- ifta-2 (Intraflagellar transport associated protein 2)
- ins-17 (Insulin-like peptide 17)
- ins-18 (INSulin related)
- ins-3 (putative insulin-like peptide beta-type 3)
- ins-4 (putative insulin-like peptide beta-type 1)
- ins-5 (Putative insulin-like peptide beta-type 6)
- ins-6 (putative insulin-like peptide beta-type 5)
- kin-29 (Serine/threonine-protein kinase kin-29)
- ldb-1 (LIM domain-binding protein 1;LIM interaction domain-containing protein)
- let-765 (Protein strawberry notch homolog)
- lgg-1 (Protein lgg-1)
- lin-1 (ETS domain-containing protein)
- lin-15A (Protein lin-15A)
- lin-18 (Inactive tyrosine-protein kinase RYK)
- lin-26 (Transcription factor lin-26)
- lin-31 (Protein lin-31)
- lin-44 (Abnormal cell lineage protein 44)
- lin-56 (Protein lin-56)
- lin-61 (Protein lin-61)
- lip-1 (Dual specificity protein phosphatase lip-1)
- mek-2 (Dual specificity mitogen-activated protein kinase kinase mek-2)
- met-2 (Histone-lysine N-methyltransferase met-2)
- mett-10 (U6 small nuclear RNA (adenine-(43)-N(6))-methyltransferase)
- mig-10 (Abnormal cell migration protein 10)
- mig-14 (Protein wntless homolog)
- mpk-1 (Mitogen-activated protein kinase mpk-1)
- mrp-1 (ABC-type glutathione-S-conjugate transporter)
- natc-1 (Protein MAK10 homolog)
- natc-2 (N-terminal methionine N(alpha)-acetyltransferase NatC)
- ncr-1 (NPC intracellular cholesterol transporter 1 homolog 1)
- ncr-2 (NPC intracellular cholesterol transporter 1 homolog 2)
- oga-1 (protein O-GlcNAcase)
- ogt-1 (UDP-N-acetylglucosamine--peptide N-acetylglucosaminyltransferase;protein O-GlcNAc transferase)
- osm-1 (Intraflagellar transport protein osm-1)
- osm-11 (Notch ligand osm-11)
- osm-3 (Osmotic avoidance abnormal protein 3)
- osm-5 (Intraflagellar transport protein 88 homolog)
- par-1 (Serine/threonine-protein kinase par-1)
- pat-2 (Integrin alpha pat-2)
- pat-3 (Integrin beta pat-3)
- pdk-1 (3-phosphoinositide-dependent protein kinase 1)
- pkc-1 (Protein kinase C;Protein kinase C-like 1B)
- pptr-1 (Serine/threonine-protein phosphatase 2A regulatory subunit pptr-1)
- ptp-5.1 (Tyrosine-protein phosphatase domain-containing protein)
- ptp-5.2 (Tyrosine-protein phosphatase domain-containing protein)
- ptp-5.3 (Tyrosine-protein phosphatase domain-containing protein)
- ras-1 (R-RAS related)
- rtcb-1 (RNA-splicing ligase RtcB homolog)
- scd-2 (ALK tyrosine kinase receptor homolog scd-2)
- sdf-9 (Protein sdf-9)
- sem-4 (Spalt-like protein sem-4)
- sin-3 (Paired amphipathic helix protein sin-3)
- sir-2.1 (NAD-dependent protein deacetylase sir-2.1)
- sma-5 (Mitogen-activated protein kinase sma-5;Protein kinase domain-containing protein)
- sma-6 (Serine/threonine-protein kinase receptor sma-6)
- soc-1 (Multisubstrate adapter protein soc-1)
- soc-2 (Leucine-rich repeat protein soc-2)
- spas-1 (Spastin homolog)
- spd-2 (Spindle-defective protein 2)
- spd-3 (Spindle defective protein 3)
- sqv-1 (UDP-glucuronate decarboxylase)
- sqv-2 (Beta-1,3-galactosyltransferase sqv-2)
- sqv-3 (Xylosylprotein 4-beta-galactosyltransferase)
- sqv-4 (UDP-glucose 6-dehydrogenase)
- sqv-5 (Chondroitin sulfate synthase sqv-5;Hexosyltransferase)
- sqv-6 (Xylosyltransferase sqv-6;protein xylosyltransferase)
- sqv-7 (UDP-sugar transporter sqv-7)
- sqv-8 (Galactosylgalactosylxylosylprotein 3-beta-glucuronosyltransferase sqv-8)
- srbc-64 (Serpentine Receptor, class BC (Class B-like))
- srbc-66 (Serpentine Receptor, class BC (Class B-like))
- srg-36 (Serpentine receptor class gamma)
- srg-37 (Serpentine receptor class gamma)
- sta-1 (Signal transducer and activator of transcription 1)
- strd-1 (STE20-related kinase adapter protein strd-1)
- sup-17 (Disintegrin and metalloproteinase domain-containing protein 10 homolog)
- tatn-1 (Tyrosine aminotransferase)
- tax-6 (Serine/threonine-protein phosphatase 2B catalytic subunit)
- tln-1 (FERM domain-containing protein;I/LWEQ domain-containing protein;Talin central domain-containing protein)
- trip-4 (TRIP4/RQT4 C2HC5-type zinc finger domain-containing protein)
- ttx-3 (LIM/homeobox protein ttx-3)
- tut-1 (Cytoplasmic tRNA 2-thiolation protein 1)
- unc-119 (Protein unc-119)
- unc-3 (Transcription factor unc-3)
- unc-51 (Serine/threonine-protein kinase unc-51)
- unc-83 (KASH domain-containing protein;Nuclear migration protein unc-83)
- unc-84 (Nuclear migration and anchoring protein unc-84)
- vab-23 (C4H2-type domain-containing protein)
- vab-8 (Kinesin-like protein vab-8)
- xnp-1 (Transcriptional regulator ATRX homolog)
- xpa-1 (XPA C-terminal domain-containing protein)
- Y54F10BM.3 (Tyrosine-protein phosphatase domain-containing protein)
